Organism: Mus musculus
Source: singleCellBase
Tissue: Lymph node

Markers, PMID 32426372 (2):
- Ccl21
- Lyve1 (lymphatic vessel endothelial hyaluronan receptor 1)

Cell type: Peripheral lymphatic vessels, Lymph node
Papers: A Single-Cell Transcriptional Roadmap of the Mouse and Human Lymph Node Lymphatic Vasculature
